# positive regulation of transporter activity

Organism: Mus musculus
Source: miEAA, miRPathDB GO Biological process mature

microRNAs (3):
- mmu-miR-151-5p
- mmu-miR-1912-3p
- mmu-miR-16-5p
